# RGS6

Organism: Homo sapiens
Source: miEAA, miRTarBase mature

microRNAs (74):
- hsa-miR-1233-3p
- hsa-miR-128-3p
- hsa-miR-1289
- hsa-miR-129-1-3p
- hsa-miR-129-2-3p
- hsa-miR-130b-5p
- hsa-miR-1321
- hsa-miR-1343-5p
- hsa-miR-135a-3p
- hsa-miR-185-3p
- hsa-miR-204-3p
- hsa-miR-205-5p
- hsa-miR-216a-3p
- hsa-miR-2276-5p
- hsa-miR-27a-3p
- hsa-miR-27b-3p
- hsa-miR-3150a-3p
- hsa-miR-3157-3p
- hsa-miR-3162-5p
- hsa-miR-3175
- hsa-miR-3182
- hsa-miR-3192-5p
- hsa-miR-3681-3p
- hsa-miR-3691-3p
- hsa-miR-4279
- hsa-miR-4290
- hsa-miR-4446-5p
- hsa-miR-4480
- hsa-miR-4492
- hsa-miR-4498
- hsa-miR-4505
- hsa-miR-4508
- hsa-miR-4639-3p
- hsa-miR-4646-5p
- hsa-miR-4667-5p
- hsa-miR-4700-5p
- hsa-miR-4731-5p
- hsa-miR-4739
- hsa-miR-4747-3p
- hsa-miR-4747-5p
- hsa-miR-4755-5p
- hsa-miR-4756-5p
- hsa-miR-5001-5p
- hsa-miR-5006-3p
- hsa-miR-500a-5p
- hsa-miR-501-5p
- hsa-miR-5090
- hsa-miR-513a-5p
- hsa-miR-5196-5p
- hsa-miR-5571-3p
- hsa-miR-5787
- hsa-miR-619-5p
- hsa-miR-629-3p
- hsa-miR-642a-5p
- hsa-miR-6506-5p
- hsa-miR-6727-5p
- hsa-miR-6731-5p
- hsa-miR-6760-5p
- hsa-miR-6763-5p
- hsa-miR-6775-5p
- hsa-miR-6794-3p
- hsa-miR-6825-5p
- hsa-miR-6838-3p
- hsa-miR-6892-3p
- hsa-miR-6895-5p
- hsa-miR-7106-5p
- hsa-miR-762
- hsa-miR-765
- hsa-miR-8085
- hsa-miR-8089
- hsa-miR-874-3p
- hsa-miR-877-3p
- hsa-miR-938
- hsa-miR-939-5p
